Organism: Homo sapiens
Source: Harmonizome dataset COSMIC Cell Line Gene CNV Profiles
Set type: cell line
Association: gene-cell line associations by copy number variation of gene across cell lines
Measurement: copy number variation by microarray

High copy number (163):
F10, PROZ, GRTP1, MCF2L, GAS6, PCID2, CUL4A, LAMP1, F7, GAS6-AS1, TFDP1, ACOD1, ARGLU1, SLAIN1, LINC00460, LINC00552, ARGLU1-DT, GRK1, SPACA7, EDNRB, MYCBP2-AS1, CLN5, BTF3P11, ATP11A, FBXL3,
TMEM255B, KCTD12, MIR3665, SCEL, POU4F1, LINC00443, MCF2L-AS1, EFNB2, ATP4B, OBI1, LINC00331, LINC00347, SOX1, LINC00381, TNFSF13B, BORA, MIR2681, MIR548AS, BIVM, SLC10A2, RBM26-AS1, DAOA, BIVM-ERCC5, LMO7, MIR4705,
SNORD37, METTL21C, NDFIP2-AS1, DAOA-AS1, MZT1, UCHL3, INPP5B, NALCN-AS1, ITGBL1, MTF1, DIS3, METTL21EP, COMMD6, ERCC5, TPP2, RBM26, ABHD13, LINC00343, LIG4, NDFIP2, LRTM3, CTAGE11P, POGLUT2, TBC1D4, KLF12,
TEX30, MIR4306, MYO16, PIBF1, MYO16-AS1, FKSG29, MIR623, KLF5, DNAJC3, UGGT2, ABCC4, TM9SF2, DZIP1, SOX21, CLDN10, IRS2, GPC5-AS1, LINC00410, LINC00379, MIR17HG, MIR19B1, GPC5, CHAMP1, CDC16, UPF3A,
SWINGN, DCUN1D2, RASA3, SLC9D1, ADPRHL1, TUBGCP3, LINC00446, OBI1-AS1, NEGR1-IT1, NEGR1, LINC00333, SLITRK1, SLITRK6, SNORD31, MYCBP2, GGACT, LINC00351, MBNL2, FGF14-AS2, FGF14-IT1, TMTC4, NALCN, LINC00433, PCCA-AS1, RAP2A,
FARP1, PCCA, RNF113B, STK24, IPO5, MIR3170, ZIC2, ZIC5, LINC00353, MIR4500HG, SLITRK5, MIR4500, LINC00359, FGF14, OXGR1, DOCK9, GPR18, NALF1, UBAC2, CLYBL, MIR548AN, GPR183, UBAC2-AS1, SLC15A1, GPC6-AS2,
CLDN10-AS1, NRXN3, HS6ST3, SPRY2, DCT, TGDS, GPR180, LINC00559, MIR622, SNORA9, GPC6, SNORA63, SNORD112

Set: LB647-SCLC
